Organism: Mus musculus
Source: miEAA, GO Annotations indirect mature

microRNAs (12):
- mmu-miR-141-3p
- mmu-miR-200a-3p
- mmu-miR-223-3p
- mmu-miR-24-3p
- mmu-miR-301b-3p
- mmu-miR-30e-5p
- mmu-miR-340-5p
- mmu-miR-3473d
- mmu-miR-541-5p
- mmu-miR-668-3p
- mmu-miR-674-5p
- mmu-miR-7b-5p

microRNA set: third ventricle development (GO:0021678)
